CTD-2647L4.4
Homo sapiens, miEAA, NPInter precursor

microRNAs (6):
- hsa-mir-107
- hsa-mir-148a
- hsa-mir-148b
- hsa-mir-181c
- hsa-mir-181d
- hsa-mir-6838
